Organism: Saccharomyces cerevisiae
Source: YeastEnrichr library GO Biological Process 2018
Set type: genes annotated to a Gene Ontology biological process

Genes (15):
- THI72 (thiamine transporter)
- OAC1 (Oac1p)
- PET8 (Pet8p)
- MMP1 (S-methylmethionine permease MMP1)
- DIC1 (Dic1p)
- NRT1 (nicotinamide riboside transporter)
- SUL1 (sulfate permease)
- TPC1 (thiamine transporter TPC1)
- SAM3 (bifunctional polyamine/amino acid permease SAM3)
- MUP1 (Mup1p)
- SUL2 (sulfate permease)
- THI7 (thiamine transporter THI7)
- SSU1 (Ssu1p)
- MRX21 (Mrx21p)
- VHT1 (Vht1p)

Gene list: sulfur compound transport (GO:0072348)
